Organism: Homo sapiens
Source: ChEA3 tissue library, brain
Content: genes co-expressed with the factor in samples of this tissue

Co-expressed genes (300):
EGFL7, DPP7, NHERF2, VWF, PTGDS, RHOB, ENG, MAP1LC3A, CLEC14A, TMEM151A, LY6E, TNFSF12, AIFM3, SHISA4, GAS2L1, PCSK1N, PLEKHB1, WBP2, ADAP1, CSRP1, FXYD1, KLF2, ITPK1, PAQR6, TSC22D4,
FKBP8, ABHD8, IGSF8, NAPA, SNCB, AJM1, LGI3, NDRG2, SNTA1, TRIM47, MT-ND4L, CTSF, SLC22A17, SUN2, CST3, TLE5, MAPK8IP1, ARHGAP4, TMEM59L, FBXO2, GRINA, YPEL3, FAM107A, AGAP3, ROBO4,
GRK2, CEND1, ZER1, MGLL, TUBB4A, ARHGAP23, APLP1, CPLX1, ADORA1, BSG, GDF1, RGCC, PNPLA6, TNS2, PRRT1, MTSS2, HCN2, KIFC2, GPRC5B, GPIHBP1, RNF208, RP11-295K3.1, ROGDI, PIP5K1C, ZNF358,
ASPNAT, PRKAR1B, RAMP1, ITM2A, KLC2, GSN, APOD, ATP6V0E2, CDC42EP1, AGT, RHBDL1, LMTK1, ESAM, DMTN, NDRG1, FA2H, DGKZ, SCN1B, SIRPA, ALDOC, PANX2, CAMK2B, JPH3, FAIM2, NPDC1,
HSPB8, ASPHD1, NBL1, ABTB1, NFIX, TMCC2, APOL3, ST6GALNAC6, APOE, SYN1, KCNAB2, MAP3K10, TNK2, CHRM1, CALY, ABCA2, GIT1, FBXL16, ITM2C, PPP2R5B, SIRT2, RUSC2, SOX10, HLA-E, CRYAB,
CLIP3, NFIC, PPP1R1B, ARHGDIG, MAP6D1, FOXO4, NCDN, UNC5A, GPR37L1, LYNX1, PHYHIP, CARMIL2, LGI4, MAPRE3, HR, KNDC1, ATP1B2, RUNDC3A, IRF2BP1, SLC25A23, RASD1, SELENOW, BTBD2, SPRYD3, ACVRL1,
MAFK, SEPTIN5, TMEM204, PACSIN1, BIN1, GUK1, GNG7, PTPA, SEPTIN4, ENHO, DNAJB2, TTC9B, SH3GLB2, ADAM15, GALNT9, GDI1, MAPK3, PALM, TP53INP2, CDK18, ITPKB, TOLLIP, CAMTA2, CLPTM1, SNPH,
PLEKHM2, PSD, TOM1L2, ECSCR, MT-ND1, SH3TC1, MT-ND3, GNAO1, PPP1R12C, IQSEC3, ZBTB47, PDZD4, AC255361.1, ITPKA, MAG, MAP4, SCAF1, MT-ATP8, SLC8A2, CTSD, BOK, MINK1, RAB3A, CRTC1, CDH5,
CDH22, HAPLN2, IQSEC2, ACO2, NR1D1, CERS1, CA11, GABRD, RGS11, FBXO44, THRA, LHPP, UBALD1, MLF2, PRKCG, USF2, RBFOX3, ZCCHC24, PRKCZ, MT-ND2, NRXN2, CABP1, GRIN2C, CLTB, MAPK8IP3,
BRSK1, ARRDC2, CARNS1, CLIP2, PPP1R9B, APBB1, NEURL1, FAM163B, HPCAL1, NSMF, DBNDD2, CPLX2, SPOCK2, SEMA3B, PNPLA2, TBC1D17, BEGAIN, EEF1A2, CASKIN1, CBX7, S100B, ZNF385A, GJC2, MAPK8IP2, PLXNB3,
VWA5B2, NRGN, CLEC2L, KLHDC3, RP5-1187M17.10, ANGPTL4, VSTM2B, SCRT1, PSD2, ELK1, EPAS1, HSPA2, PDIA2, TMBIM1, NOXA1, SCAMP5, NUCB1, SYNPO, MAOB, IFI27, ABHD12, CHADL, KCNJ9, KCNC3, ABLIM3,
HRH3, LRRC4B, ADGRF5, HAPLN4, CASP12, CMTM5, HIP1R, ARHGEF4, SLC17A7, LMTK3, EVI5L, ATP6AP1, ATN1, TMEM130, TPP1, TPPP, AC007325.2, NR1H2, CA4, SLC25A22, TESK1, JPH4, FLOT1, ABCA3, QDPR

Transcription factor: SOX18 (SRY-box transcription factor 18)
